GO term: apical protein localization
Species: Bos taurus
Database: Gene Ontology annotations
Description: Any process in which a protein is transported to, or maintained in, apical regions of the cell.
Identifier: GO:0045176
Synonyms: apical protein localisation; establishment and maintenance of apical protein localization; establishment and maintenance of protein localization in apical part of cell
Parent terms: is a intracellular protein localization
Aspect: biological process
Evidence codes: IEA electronic annotation

Genes annotated directly (2):
- ATP8B1 (ATPase phospholipid transporting 8B1): involved in, IEA
- ACTB (actin beta): involved in, IEA
